# GO0000578 embryonic axis specification

Organism: Homo sapiens
Source: miEAA, miRWalk GO mature

microRNAs (21):
- hsa-miR-17-5p
- hsa-let-7e-5p
- hsa-miR-215-5p
- hsa-let-7e
- hsa-miR-155-5p
- hsa-miR-20a-5p
- hsa-miR-221-3p
- hsa-miR-532-3p
- hsa-miR-192-5p
- hsa-miR-26b-5p
- hsa-miR-30a-5p
- hsa-miR-200a-3p
- hsa-miR-122-5p
- hsa-miR-34a-5p
- hsa-miR-744-5p
- hsa-miR-331-3p
- hsa-miR-214-3p
- hsa-miR-149-5p
- hsa-miR-1226-3p
- hsa-miR-124-3p
- hsa-miR-24-3p
